Organism: Caenorhabditis elegans
Source: WormEnrichr library Coexpression Predicted GO Molecular Function 2018
Set type: genes predicted for the term from their co-expression with genes already linked to it

Genes (119):
- spd-2 (Spindle-defective protein 2)
- mes-4 (Histone-lysine N-methyltransferase mes-4)
- drsh-1 (Ribonuclease 3)
- mcm-10 (Protein MCM10 homolog)
- npp-14 (Nuclear pore complex protein 14)
- ari-1.4 (Ariadne domain-containing protein;RBR-type E3 ubiquitin transferase)
- srgp-1 (Rho-GAP domain-containing protein)
- F55A11.4 (EF-hand domain-containing protein)
- usp-46 (Ubiquitin carboxyl-terminal hydrolase 46)
- vps-51 (Vacuolar protein sorting-associated protein 51 homolog)
- gly-14 (Alpha-1,3-mannosyl-glycoprotein 2-beta-N-acetylglucosaminyltransferase)
- fcd-2 (FANCD2)
- him-1 (Structural maintenance of chromosomes protein 1)
- snpc-1.2 (SNAPc (Small Nuclear RNA Activating Complex) homolog)
- puf-8 (PUM-HD domain-containing protein)
- mre-11 (Double-strand break repair protein mre-11)
- nol-9 (Polynucleotide 5'-hydroxyl-kinase nol-9)
- cdk-11.1 (Cyclin-dependent kinase 11.1)
- cpb-3 (Cytoplasmic polyadenylation element-binding protein 3)
- chl-1 (ATP-dependent DNA helicase chl-1)
- smrc-1 (SWI/SNF-related matrix-associated actin-dependent regulator of chromatin subfamily A-like protein 1 homolog)
- xpf-1 (DNA repair endonuclease XPF)
- sart-3 (Spliceosome associated factor 3, U4/U6 recycling protein)
- msh-5 (MutS protein homolog 5)
- slx-1 (Structure-specific endonuclease subunit SLX1 homolog)
- orc-1 (Origin recognition complex subunit 1)
- zyg-9 (Zygote defective protein 9)
- ZK973.1 (S1 motif domain-containing protein)
- such-1 (Suppressor of spindle checkpoint defect 1)
- ddb-1 (DNA damage-binding protein 1)
- fan-1 (Fanconi-associated nuclease;Fanconi-associated nuclease 1 homolog)
- drp-1 (Dynamin-1-like protein drp-1)
- lex-1 (Tat-binding homolog 7)
- dcr-1 (Death-promoting deoxyribonuclease)
- nmy-2 (Myosin-11)
- wee-1.3 (Membrane-associated tyrosine- and threonine-specific cdc2-inhibitory kinase wee-1.3)
- elpc-1 (Elongator complex protein 1)
- pash-1 (DRBM domain-containing protein)
- got-2.1 (Aspartate aminotransferase)
- sep-1 (Separin homolog sep-1)
- F52C6.3 (Ubiquitin-like domain-containing protein)
- glh-3 (ATP-dependent RNA helicase glh-3)
- rcor-1 (REST corepressor rcor-1)
- bmk-1 (Kinesin-like protein)
- ipla-3 (Phospholipase A(2);phospholipase A2)
- glp-1 (glp-1/Notch intracellular domain)
- rpc-1 (DNA-directed RNA polymerase subunit)
- wrn-1 (ATP-dependent helicase wrn-1)
- C17G10.1 (uS12 prolyl 3-hydroxylase)
- hira-1 (Protein HIRA;Protein HIRA-like C-terminal domain-containing protein)
- pold-1 (DNA polymerase delta catalytic subunit)
- msh-2 (DNA mismatch repair proteins mutS family domain-containing protein)
- ani-2 (Anillin-like protein 2)
- drh-3 (Helicase ATP-binding domain-containing protein)
- inx-14 (Innexin-14)
- clk-2 (Telomere length regulation protein clk-2)
- hda-6 (Histone deacetylase 6;UBP-type domain-containing protein;histone deacetylase)
- apc-17 (Anaphase-promoting complex subunit 1)
- gld-3 (Defective in germ line development protein 3)
- mog-7 (GCF C-terminal domain-containing protein)
- hop-1 (Presenilin hop-1)
- pole-1 (DNA polymerase epsilon catalytic subunit)
- sir-2.4 (NAD-dependent protein deacetylase sir-2.4)
- athp-2 (Bromodomain adjacent to zinc finger domain protein 1A)
- tbc-2 (PH domain-containing protein)
- dna-2 (DNA replication ATP-dependent helicase/nuclease DNA2)
- pgap-1 (GPI inositol-deacylase)
- smgl-2 (ATP-dependent RNA helicase DHX34)
- Y48B6A.10 (Protein kinase domain-containing protein)
- rrf-3 (RNA-directed RNA polymerase)
- atl-1 (Serine/threonine-protein kinase ATR;non-specific serine/threonine protein kinase)
- pigo-1 (GPI ethanolamine phosphate transferase 3)
- parn-1 (3'-5' exoribonuclease parn-1)
- rad-51 (DNA repair protein RAD51 homolog)
- hpr-17 (uncharacterized protein)
- cep-1 (Transcription factor cep-1)
- him-6 (RecQ-like DNA helicase blm-1)
- nfx-1 (Transcriptional repressor NF-X1 homolog)
- dog-1 (Helicase ATP-binding domain-containing protein)
- mut-7 (Exonuclease mut-7)
- exo-1 (Exonuclease 1)
- tbck-1 (TBC domain-containing protein kinase-like protein)
- plk-1 (Serine/threonine-protein kinase plk-1)
- cas-2 (C-CAP/cofactor C-like domain-containing protein)
- wago-1 (Argonaute protein wago-1)
- K12D12.5 (RNase H domain-containing protein)
- prg-1 (Piwi-like protein 1)
- ocrl-1 (Rho-GAP domain-containing protein)
- rga-3 (Rho-GAP domain-containing protein)
- nfi-1 (Nuclear factor I family protein)
- dscc-1 (Sister chromatid cohesion protein DCC1)
- glh-2 (ATP-dependent RNA helicase glh-2)
- F56D2.2 (RBR-type E3 ubiquitin transferase)
- ythc-2 (putative ATP-dependent RNA helicase spindle-E)
- rcq-5 (ATP-dependent DNA helicase)
- msh-6 (DNA mismatch repair protein)
- rtel-1 (Regulator of telomere elongation helicase 1 homolog)
- met-2 (Histone-lysine N-methyltransferase met-2)
- ego-1 (RNA-directed RNA polymerase)
- scc-1 (Sister chromatid cohesion protein 1)
- eri-1 (3'-5' exonuclease eri-1)
- klp-19 (Kinesin-like protein klp-19)
- parg-1 (Poly(ADP-ribose) glycohydrolase 1;poly(ADP-ribose) glycohydrolase)
- fbf-1 (Fem-3 mRNA-binding factor 1)
- tim-1 (Protein timeless homolog)
- sin-3 (Paired amphipathic helix protein sin-3)
- icp-1 (Inner centromere protein ARK-binding domain-containing protein)
- ima-2 (Importin subunit alpha-2)
- tbcd-1 (Tubulin-specific chaperone D)
- polq-1 (DNA polymerase theta)
- aap-1 (SH2 domain-containing protein)
- T16G12.6 (Exportin-T)
- rpb-3 (DNA-directed RNA polymerase RpoA/D/Rpb3-type domain-containing protein)
- npp-10 (Nuclear pore complex protein Nup98)
- rad-50 (DNA repair protein rad-50;Zinc-hook domain-containing protein)
- apc-1 (Anaphase-promoting complex subunit 1)
- ima-1 (Importin subunit alpha-1)
- mtr-4 (mRNA transport homolog 4)
- cku-70 (Ku domain-containing protein)

Gene set: exonuclease activity (GO:0004527)
